Transcription factor: PTF1A (pancreas associated transcription factor 1a)
Species: Homo sapiens
Database: ChEA3 tissue library, lung
Content: genes co-expressed with the factor in samples of this tissue

Co-expressed genes (300):
KRTAP9-4, KRTAP10-3, ELOBP3, CTD-3051L14.14, NTF6A, SRIP1, PRPS1P1, RP11-424I3.1, FAM90A15, KNOP1P1, KRT8P25, CTD-3233P19.7, RP11-361A21.3, RP11-122C5.2, OR10Z1, RP11-228O6.2, FAM149B1P1, RP11-228G3.1, RP11-10I6.2, MRGPRG, GUSBP8, SLC25A1P4, SOCS5P1, OR9K2, XXBAC-BPGBPG24O18.1,
CTC-360J11.7, ZNF877P, NTF6G, SPATA31A1, RPL17P45, FOXN3P1, MOS, SOCS2P2, RP11-267N12.2, LRRC34P2, OR5K3, NATP, AKR1B1P6, OR10J9P, OR51T1, GEMIN8P3, PGAM1P13, TBC1D3P1, OR13Z3P, AC116050.1, MESTP2, RP11-618M23.1, HMGB1P38, OR1E2, KRT128P,
FEM1AP3, RP11-529A4.12, HSPE1P19, IGLV3-32, RP11-115P21.1, TRIM51HP, GARIN5B, OR4B1, RP11-611O2.2, SPATA31E3P, CPNE6, ZBED1P1, CH17-128G5.1, RP1-172B20.6, RP11-326K13.2, CH507-254M2.4, AC068042.1, TBC1D28, MYF5, PHB2P1, RP11-174E22.2, KRT18P1, RP11-111A24.2, AC118758.1, CETN1,
RP11-166N6.1, RP11-93M12.1, OR4N3P, FGFR3P5, SRMP1, RP11-510I6.3, DNAJC19P8, DCDC2C, RAD1P2, COX11P1, USP12PX, AC090505.5, MRPS17P3, RP4-608O15.4, MROH4P, IL9RP2, ADAM7, FAM90A17, RP11-429G17.2, YME1L1P1, KRTAP11-1, RBMXL3, RP3-433G13.1, FLYWCH1P1, CRYGB,
OR10D5P, FAM220CP, AC007064.29, CEACAM16, OR4A16, CH17-38B12.4, TUBB4BP4, PDE4DIPP1, PGAM1P3, C18orf63, RP11-467L19.6, PRAMEF25, AMELX, RP11-21C4.5, RP13-225O21.5, AC063979.1, CTB-14A14.1, REXO1L3P, GULOP, PIGPP2, RP11-680E19.2, SLC9A3P1, AP1S2P1, RP11-146D12.5, ABCD1P3,
USP17L17, NBPF21P, SNX18P4, HMGB3P18, RPL35AP22, RP11-49K24.9, IFNL4, RP11-114N19.5, RP11-321E2.2, MARVELD2, KCNA6, PRR13P7, OR9I1, MTCO1P52, IGKV2D-14, FP325317.1, RAD54L2, DUXAP11, OR5AR1, FAM166AP7, OR1J2, UBE2Q2P10, KRT17P2, RP13-228J13.9, KRTAP27-1,
SMIM21, MRPS5P4, RP11-205A8.3, OR5M13P, RP11-93H12.3, RP11-338L22.3, ISCUP1, USP17L22, MTATP6P9, RP11-478B11.2, RP11-593F5.1, RP11-758G22.2, RP5-875H3.2, LYZL1, SNX18P27, CTD-3018O17.6, PRDX3P3, PCNPP4, RPL7AP33, RP11-457D20.2, RP11-583F24.3, MC4R, CST13P, CT47A12, MRM3P1,
RP11-48L13.1, SERPINA7, SUMO2P5, RP3-416J7.1, REXO1L5P, OR2A14, IFNA7, PFN3, OR4A47, TEX47, RP11-98H4.4, EIF4BP1, CTD-2301A4.1, RP11-403N16.5, RBM22P1, BANF1P5, TIFAB, RP11-1033H12.3, ERAS, NEUROD1, AKR1B1P2, RPGRIP1, WNT3, NR1I2, FAM8A2P,
RP11-375N15.1, NLGN3, AHDC1, CARS1P1, RP11-317M22.1, RP1-281H8.3, CTD-2267G17.2, NMD3, MGAT4D, OR5B2, RP11-536C10.10, RP11-216M21.9, TRIM45, ERCC4, RP11-45H22.1, AC004899.3, CYB5AP5, KLF2P4, KIAA1210, RP11-486O13.3, RP11-429A20.2, SLX9P3, SYT14, SIGLECL1, VENTXP2,
OR13C4, ZACNP1, RP11-440D17.2, WASF1P1, NOBOX, TRPC5OS, CACNG2, TIAL1, RP11-439E19.6, RP11-93O17.2, DUXAP5, PRDX4P1, ZNF100, RPSAP34, RP11-354K4.1, RPS7P9, OR2T11, MTCO3P18, RP11-48B3.2, KRTAP21-4P, AF121897.4, OR1L8, AL513523.1, AL513523.2, MIOXP1,
AC073055.2, TMT1AP1, MYOG, PAK3, OR6B1, MTCO2P25, OSBPL9P4, ZIM2, SPATA31E2P, FGF8, ST13P6, CHST5, TBC1D21, RP11-395C17.1, AQP12B, GPR85, FAM177A1P1, IMMP1LP3, OR5M11, RP11-345K9.3, AC009541.1, RP11-113I24.1, LRRC30, RP1-288M22.1, SDR42E1P1,
SNX18P25, RP11-43P5.1, RP11-553E24.1, PRLHR, GOLGA8DP, ACVR2A, RP11-159H10.1, RPL7L1P4, MAGEB6B, MTND4P18, RP11-366M4.15, USP49, OR14I1, RP11-552J9.9, CTAGE1, RP11-53I6.1, OR6C6, ZNF479, DCUN1D3, RP11-597A11.4, CNKSR2, DCLK3, SETP20, AP000654.5, LA16C-349E11.1
